Organism: Homo sapiens
Source: miEAA, miRTarBase mature

microRNAs (3):
hsa-miR-10a-5p hsa-miR-16-5p hsa-miR-195-5p

microRNA set: AGER
